GO term: phosphopantetheine binding
Species: Gallus gallus
Database: Gene Ontology annotations
Description: Binding to phosphopantetheine, the vitamin pantetheine 4'-(dihydrogen phosphate).
Identifier: GO:0031177
Parent terms: is a vitamin binding; is a anion binding; is a modified amino acid binding; is a sulfur compound binding
Aspect: molecular function
Evidence codes: IEA electronic annotation

Genes annotated directly (1):
- FASN (fatty acid synthase): enables, IEA
